# Aicardi-Goutieres syndrome 6

Organism: Rattus norvegicus
Source: Rat Genome Database disease ontology annotations
Evidence codes: ISO sequence orthology

A Aicardi-Goutieres syndrome that has material basis in homozygous or compound heterozygous mutation in the ADAR gene on chromosome 1q21.3.

Genes annotated directly (1):
- Adar (adenosine deaminase, RNA-specific): ISO from OMIM; ISO from ClinVar PMID:15102079

Identifier: DOID:0061360
Synonyms: AGS6
Parent terms: is a Aicardi-Goutieres syndrome; is a autosomal recessive disease
